microRNA set: dihydronicotinamide riboside quinone reductase activity (GO:0001512)
Species: Mus musculus
Database: miEAA, GO Annotations indirect mature

microRNAs (10):
mmu-miR-466p-5p, mmu-miR-466a-5p, mmu-miR-466k, mmu-miR-466i-5p, mmu-miR-466l-5p, mmu-miR-511-3p, mmu-miR-466d-5p, mmu-miR-466e-5p, mmu-miR-1198-5p, mmu-miR-1187
